Organism: Homo sapiens
Source: Harmonizome dataset GeneRIF Biological Term Annotations
Set type: biological term
Association: gene-biological term associations from literature-supported statements describing functions of genes
Measurement: association by literature curation

Genes (11):
- APEX1 (apurinic/apyrimidinic endodeoxyribonuclease 1)
- CCL26 (C-C motif chemokine ligand 26)
- CDX2 (caudal type homeobox 2)
- DSG1 (desmoglein 1)
- DSG2 (desmoglein 2)
- ERBB2 (erb-b2 receptor tyrosine kinase 2)
- JUP (junction plakoglobin)
- SCNN1D (sodium channel epithelial 1 subunit delta)
- VEGFA (vascular endothelial growth factor A)
- VEGFB (vascular endothelial growth factor B)
- VEGFC (vascular endothelial growth factor C)

Gene set: gastrooesophageal
